negative regulation of blood vessel remodeling
Canis lupus familiaris, Gene Ontology annotations

Any process that decreases the rate, frequency or extent of blood vessel remodeling, the reorganization or renovation of existing blood vessels.

Identifier: GO:0060313
Synonyms: down-regulation of blood vessel remodeling; negative regulation of blood vessel remodelling
Parent terms: is a negative regulation of tissue remodeling; is a negative regulation of developmental process; is a regulation of blood vessel remodeling
Regulates: negatively regulates blood vessel remodeling
Aspect: biological process
Evidence codes: IEA electronic annotation

Genes annotated directly (1):
- BCR (BCR activator of RhoGEF and GTPase): involved in, IEA
